C-type natriuretic peptide signaling pathway
Mus musculus, Rat Genome Database Pathway Ontology annotations

The role of the C-type signaling pathway is not well established. The receptor for the C-type natriuretic peptide, unlike the receptors for the other two types of peptides, is non-guanylyl cyclase receptor that appears to couple to adenylyl cyclase inhibition/phospholipase C activation via Gi family of G-protein.

Identifier: PW:0000473
Parent terms: is a natriuretic peptide signaling pathway
Evidence codes: ISO sequence orthology; ISS sequence or structural similarity; TAS traceable author statement

Genes annotated directly (3):
- Nppc (natriuretic peptide type C): TAS PMID:16537417; ISO PMID:15337698
- Npr2 (natriuretic peptide receptor 2): ISO PMID:16537417
- Npr3 (natriuretic peptide receptor 3): ISS PMID:15044621
